Pure Red-Cell Aplasia
Homo sapiens, Harmonizome dataset DisGeNET Gene-Disease Associations

Link: https://www.disgenet.org/browser/0/1/0/C0034902
Set type: disease
Association: gene-disease associations curated from genetic association studies
Measurement: genetic association by data aggregation from genome-wide association and other genetic association studies

Genes (43):
ABO AIRE AR BCR BRCA1 BRCA2 CBX4 CD38 CHEK2 EGR1 ELAC2 EPO EPOR ESR1 FANCF FLVCR1 HAMP HLA-DQB1 HLA-DRB1 HNF1B IL4 JAZF1 KLK3 KRT20 LRP1B
MLH1 MS4A1 MSR1 NPEPPS NR2C2 PALB2 PLAG1 PROS1 PSAT1 RNASEL RO60 RPS17 RPS19 RPS24 STAT3 SULF2 TP53 TRIM21
